histone H3K4 demethylase activity
Homo sapiens, Gene Ontology annotations

Catalysis of the removal of a methyl group from a modified lysine residue at position 4 of the histone H3 protein.

Identifier: GO:0032453
Synonyms: histone demethylase activity (H3-K4 specific); histone demethylase activity (H3K4-specific); histone H3-K4 demethylase activity; histone H3-methyl-lysine-4 demethylase activity
Parent terms: is a histone H3 demethylase activity
Child terms with annotated genes: histone H3K4me/H3K4me2/H3K4me3 demethylase activity (5); FAD-dependent H3K4me/H3K4me3 demethylase activity (2)
Aspect: molecular function
Evidence codes: IBA biological aspect of ancestor; IDA direct assay; IEA electronic annotation; IMP mutant phenotype

Genes annotated directly (8):
- KDM1A (lysine demethylase 1A): enables, IDA PMID:15620353; IDA PMID:20164337; IDA PMID:24217620; IDA PMID:26214369; 2 more
- KDM1B (lysine demethylase 1B): enables, IEA
- KDM5A (lysine demethylase 5A): enables, IEA
- KDM5B (lysine demethylase 5B): enables, IDA PMID:18048344; IMP PMID:24952722; IMP PMID:27214403; IMP PMID:28262558; 1 more
- KDM5C (lysine demethylase 5C): enables, IDA PMID:17320160; IMP PMID:28262558
- KDM5D (lysine demethylase 5D): enables, IDA PMID:17320160; IEA
- RIOX1 (ribosomal oxygenase 1): enables, IBA
- RIOX2 (ribosomal oxygenase 2): enables, IBA
